Set: BIOCARTA_IGF1_PATHWAY
Species: Homo sapiens
Database: MSigDB 2026.2.Hs, BioCarta pathways
Description: IGF-1 Signaling Pathway. Insulin like growth factor 1 (IGF-1) and its receptor (IGF-1R) provide a potent proliferative signaling system that stimulates growth in many different cell types and blocks apoptosis. In vivo IGF-1 acts as an intermediate of many growth hormone responses, and may stimulate the growth of some types of cancer. IGF-1 also provides a mitogenic signal to act as a growth factor for many tissue culture cells. One component of IGF-1 mitogenic signaling is association of the receptor tyrosine kinase with Shc, Grb2, and Sos-1 to activate ras and the Map kinase cascade (raf, Mek, Erk). An endpoint of the Map kinase pathway is modification of transcription factor activity, such as activation of ELK transcription factors. Serum response factor (SRF) and AP-1 contribute to mitogenic signaling by many factors. Phosphorylation of IRS-1 and PI3 kinase activation are also involved in IGF-1 signaling, similar to insulin signaling.

Members (21):
- CSNK2A1 (casein kinase 2 alpha 1)
- ELK1 (ETS transcription factor ELK1)
- FOS (Fos proto-oncogene, AP-1 transcription factor subunit)
- GRB2 (growth factor receptor bound protein 2)
- HRAS (HRas proto-oncogene, GTPase)
- IGF1 (insulin like growth factor 1)
- IGF1R (insulin like growth factor 1 receptor)
- IRS1 (insulin receptor substrate 1)
- JUN (Jun proto-oncogene, AP-1 transcription factor subunit)
- MAP2K1 (mitogen-activated protein kinase kinase 1)
- MAPK3 (mitogen-activated protein kinase 3)
- MAPK8 (mitogen-activated protein kinase 8)
- PIK3CA (phosphatidylinositol-4,5-bisphosphate 3-kinase catalytic subunit alpha)
- PIK3CG (phosphatidylinositol-4,5-bisphosphate 3-kinase catalytic subunit gamma)
- PIK3R1 (phosphoinositide-3-kinase regulatory subunit 1)
- PTPN11 (protein tyrosine phosphatase non-receptor type 11)
- RAF1 (Raf-1 proto-oncogene, serine/threonine kinase)
- RASA1 (RAS p21 protein activator 1)
- SHC1 (SHC adaptor protein 1)
- SOS1 (SOS Ras/Rac guanine nucleotide exchange factor 1)
- SRF (serum response factor)
